Structure: syncytium
Species: Caenorhabditis elegans
Database: WormBase anatomy annotations
Description: cell that has more than one nucleus.
Identifier: WBbt:0008074
Parent terms: is a Cell
Child terms with annotated genes: mc3 (491); pm5 (336); pm4 (595); pm3 (595); pm2 (579); pm1 (469); hyp10 (292); hyp6 (660); hyp5 (654); hyp4 (536); hyp3 (498); hyp2 (927); hyp1 (480); hyp7 syncytium (174); excretory gland cell (586); vulA (462); vulC (638); vulD (477); vulE (271); vulF (475); dorsal uterine cell (578); uterine toroidal epithelial cell (636); uterine seam cell (233); male tail seam cell (3); hyp13 (2); spermathecal-uterine valve cell (225); spermathecal-uterine core cell (2); int8L (1); int8R (1); int9L (2); int9R (2); male tail tip cell (11)
Further genes annotated only to more specific terms: 3830

Genes expressed here (2):
- col-19 (Cuticle collagen 19): WBPaper00002222
- srap-1 (Apple domain-containing protein): WBPaper00042458
